Set: CCT3
Species: Homo sapiens
Database: Enrichr library BioPlex 2017
Set type: proteins that physically interact with the named protein or belong to its complex
Resource: http://bioplex.hms.harvard.edu/

Genes (91):
ACTBL2, ACTL6A, ACTR1B, ACTR3, ACTR3B, BKGD, BUB3, CCT2, CCT4, CCT5, CCT6A, CCT6B, CCT7, CCT8, CDC20, CDK11A, CFAP300, CIROZ, COP1, DCAF10, DCAF11, DCAF12, DCAF12L2, DCAF13, DCAF4,
DCAF5, DCAF7, DCAF8, DNAAF10, DNAI2, DTL, DYNC2I2, EIPR1, FBXW4, FBXW8, FYCO1, GANAB, GNB1L, GNB2, GNB5, HCFC2, HDAC1, HDAC11, HDAC3, JMJD4, KDM4B, KLHDC2, KLHDC8A, KLHDC8B, KLHL33,
KLHL8, MAPK15, METAP2, MLST8, NOL10, ODAPH, ODF1, P4HA2, PDCL, PDCL3, PEX7, PNPLA5, POC1A, POC1B, PPP2R2C, RAP2C, RPE65, SEC31B, SMOX, STRADB, TBL1Y, TCP1, THOC3, TTLL3, TTLL9,
TUBA1B, TUBA3C, TUBAL3, TUBB2B, TUBD1, TUBG2, TXNDC9, UTP18, WDR37, WDR46, WDR5B, WDR70, WDR77, WDR83, WDR86, WDTC1
